Organism: Mus musculus
Source: Mouse Genome Informatics, Mammalian Phenotype annotations of single-gene genotypes

Genes whose perturbation gives this phenotype (35):
- Apex1 (apurinic/apyrimidinic endonuclease 1): Apex1<tm1Ecf>/Apex1<+> PMID:11454706
- B3gnt6 (UDP-GlcNAc:betaGal beta-1,3-N-acetylglucosaminyltransferase 6): B3gnt6<tm1Lx>/B3gnt6<tm1Lx> PMID:17517967
- Brca2 (breast cancer 2, early onset): Brca2<tm1Hst>/Brca2<tm1Hst> PMID:12619154
- Cbx7 (chromobox 7): Cbx7<tm1Afus>/Cbx7<tm1Afus> PMID:22214847
- Cdkn1a (cyclin dependent kinase inhibitor 1A): Cdkn1a<tm1Tyj>/Cdkn1a<tm1Tyj> PMID:11507077
- Cdkn2a (cyclin dependent kinase inhibitor 2A): Cdkn2a<tm1Cjs>/Cdkn2a<tm1Cjs> PMID:9393858; Cdkn2a<tm2.1Brn>/Cdkn2a<tm2.1Brn> PMID:11544530; Cdkn2a<tm1Cjs>/Cdkn2a<tm1Cjs> PMID:15314658; 1 more
- Errfi1 (ERBB receptor feedback inhibitor 1): Errfi1<tm1Kln>/Errfi1<tm1Kln> PMID:16648858
- Fancd2 (Fanconi anemia, complementation group D2): Fancd2<tm1Hou>/Fancd2<tm1Hou> PMID:12893777; Fancd2<Gt(OST57859)Lex>/Fancd2<Gt(OST57859)Lex> PMID:19217432
- Hic1 (hypermethylated in cancer 1): Hic1<tm1Sbb>/Hic1<+> PMID:12539045
- Htatip2 (HIV-1 Tat interactive protein 2): Htatip2<tm1Hx>/Htatip2<tm1Hx> PMID:14695192; Htatip2<tm1Hx>/Htatip2<+> PMID:14695192
- Kras (Kras proto-oncogene, GTPase): Kras<tm2Tyj>/Kras<+> PMID:17486075
- Lzts1 (leucine zipper, putative tumor suppressor 1): Lzts1<tm1Cro>/Lzts1<+> PMID:17349584; Lzts1<tm1Cro>/Lzts1<tm1Cro> PMID:17349584
- Mad1l1 (MAD1 mitotic arrest deficient 1-like 1): Mad1l1<tm1.1Ktj>/Mad1l1<+> PMID:17210695
- Men1 (multiple endocrine neoplasia 1): Men1<tm1Ctre>/Men1<+> PMID:11158604
- Met (met proto-oncogene, receptor tyrosine kinase): Met<tm1Gvw>/Met<+> PMID:15557554
- Mlh1 (mutL homolog 1): Mlh1<tm1Rak>/Mlh1<tm1Rak> PMID:10096563; Mlh1<tm1Rak>/Mlh1<+> PMID:10096563
- Mus81 (MUS81 structure-specific endonuclease subunit): Mus81<tm1Raz>/Mus81<tm1Raz> PMID:15205536; Mus81<tm1Raz>/Mus81<+> PMID:15205536
- Nf2 (neurofibromin 2): Nf2<tm1Tyj>/Nf2<+> PMID:9553042
- Paqr3 (progestin and adipoQ receptor family member III): Paqr3<tm1Ychn>/Paqr3<tm1Ychn> PMID:18550569
- Pinx1 (PIN2/TERF1 interacting, telomerase inhibitor 1): Pinx1<tm1.1Kplu>/Pinx1<+> PMID:21436583
- Pms2 (PMS1 homolog2, mismatch repair system component): Pms2<tm1Lisk>/Pms2<tm1Lisk> PMID:17785530
- Prdx1 (peroxiredoxin 1): Prdx1<tm1Rave>/Prdx1<tm1Rave> PMID:12891360
- Pten (phosphatase and tensin homolog): Pten<tm1Mak>/Pten<+> PMID:9799734
- Raph1 (Ras association (RalGDS/AF-6) and pleckstrin homology domains 1): Raph1<tm1.2Fbg>/Raph1<tm1.2Fbg> PMID:27045955
- Robo1 (roundabout guidance receptor 1): Robo1<tm1Phr>/Robo1<+> PMID:15374951
- Sptbn1 (spectrin beta, non-erythrocytic 1): Sptbn1<tm1Mish>/Sptbn1<+> PMID:20739274
- Ssbp2 (single-stranded DNA binding protein 2): Ssbp2<tm1Lana>/Ssbp2<tm1Lana> PMID:20348955
- Stag1 (STAG1 cohesin complex component): Stag1<Gt(P099A04)Wrst>/Stag1<+> PMID:22415365
- Tes (testin LIM domain protein): Tes<tm1Cro>/Tes<tm1Cro> PMID:16033868; Tes<tm1Cro>/Tes<+> PMID:16033868
- Tff1 (trefoil factor 1): Tff1<tm1Mrio>/Tff1<tm1Mrio> PMID:8824193
- Tlr2 (toll-like receptor 2): Tlr2<tm1Kir>/Tlr2<tm1Kir> PMID:20885960
- Tnk1 (tyrosine kinase, non-receptor, 1): Tnk1<tm1Sksuf>/Tnk1<+> PMID:18974114
- Trim37 (tripartite motif-containing 37): Trim37<Gt(RRO307)Byg>/Trim37<Gt(RRO307)Byg> PMID:27044324
- Trp53 (transformation related protein 53): Trp53<tm1Brd>/Trp53<tm1Brd> PMID:9861017; Trp53<tm1Brd>/Trp53<+> PMID:11780111; Trp53<tm1Tyj>/Trp53<tm1Tyj> PMID:11696456; 14 more
- Trp73 (transformation related protein 73): Trp73<tm1Mak>/Trp73<tm1Mak> PMID:18805989; Trp73<tm1Mak>/Trp73<+> PMID:18805989

Further genes annotated to more specific terms (160):
A4gnt, Abcb4, Abraxas1, Abraxas2, Acot12, Acox1, Acp3, Actb, Ahr, Anxa7, Apc, Atad5, Atm, Atp11c, Atp2a2, Atp2c1, Aurka, Aurkb, Bap1, Becn1, Bhlha15, Bhmt, Bin3, Brca1, Brip1,
Btg3, Bub1, Bub1b, Cables1, Ccdc80, Ccndbp1, Cdkn1b, Cdkn2b, Cdkn2c, Cers2, Chuk, Ctnnb1, Dcc, Ddb2, Dkc1, Dna2, Dnai7, Dok1, Dok2, Dok3, E2f1, Eaf2, Entpd5, F3, Fah,
Fbxo4, Fdx1, Fdxr, Fen1, Fhit, Foxm1, Frmd3, Fshr, Fzr1, Gnai2, Gnmt, Gon4l, Gprc5a, Gpx7, Gtf2ird1, Hck, Hprt1, Hras, Ifng, Il10, Il12rb2, Iqgap2, Krt18, Lgals3, Lig1,
Lig4, Lmo7, Lpo, Ltbp4, Ly6a, Mad2l1, Mc4r, Mcm4, Mcm9, Mdm2, Mir122, Msh2, Msh3, Msh6, Msmb, Muc2, Mzf1, Nbn, Ncoa5, Ndrg2, Nf1, Nkx2-9, Nr1h4, Nudt1, Ogg1,
Pcbp4, Pcsk2, Plk1, Plk3, Pold1, Pole, Polh, Ppard, Ppp2r1a, Prdm2, Prf1, Prkar1a, Prlr, Psmb9, Ptch1, Ranbp2, Rassf1, Rassf5, Rb1, Rgsc1033, Rgsc1049, Rgsc1050, Rgsc682, Rgsc814, Rint1,
Rnf20, Rnf8, S100a4, Sav1, Scrib, Sfn, Sirt2, Smad3, Smarca4, Smg1, Smurf2, Sod1, Srpx, Stat1, Stk11, Tcf7, Tgfb1, Tgfbi, Thrb, Tiam1, Tom1l2, Tpx2, Trim24, Trim62, Trp53bp2,
Trp63, Tsc1, Tsc2, Tusc2, Txnip, Uaca, Urah, Vhl, Xpa, Xpc

Phenotype: increased carcinoma incidence
greater than the expected number of any of a variety of malignant neoplasms arising from epithelial cells, occurring in a specific population in a given time period; carcinomas are usually glandular or squamous in origin
Identifier: MP:0002038
Parent terms: is a increased malignant tumor incidence
Child terms with annotated genes: increased hepatocellular carcinoma incidence (64); increased ovarian carcinoma incidence (2); increased squamous cell carcinoma incidence (31); increased basal cell carcinoma incidence (4); increased endometrial carcinoma incidence (3); increased lung carcinoma incidence (71); increased uterus carcinoma incidence (1); increased adenocarcinoma incidence (102); increased mammary gland ductal carcinoma incidence (2); increased urinary bladder carcinoma incidence (2); increased thyroid carcinoma incidence (7); increased pancreatic islet cell carcinoma incidence (3); increased teratocarcinoma incidence (1); increased spindle cell carcinoma incidence (3); increased renal carcinoma incidence (7)
